Organism: Saccharomyces cerevisiae S288C
Source: Gene Ontology annotations
Aspect: molecular function
Evidence codes: IBA biological aspect of ancestor; IDA direct assay; IEA electronic annotation

Genes annotated directly (1):
- SRX1: enables, IDA PMID:14586471; IEA; IBA

GO term: sulfiredoxin activity
Catalysis of the reaction: peroxiredoxin-(S-hydroxy-S-oxocysteine) + ATP + 2 R-SH = peroxiredoxin-(S-hydroxycysteine) + ADP + phosphate + R-S-S-R.
Identifier: GO:0032542
Synonyms: peroxiredoxin-(S-hydroxy-S-oxocysteine) reductase activity; sulphiredoxin activity
Parent terms: is a antioxidant activity; is a oxidoreductase activity, acting on a sulfur group of donors
